Gene list: OVK18
Species: Homo sapiens
Database: Harmonizome dataset CCLE Cell Line Gene Expression Profiles
Description: A immortal human ovary-derived fibroblast cell line cell that has the characteristics: Human cell line derived from ovarial cancer, subclone of RCB2535. TKG0323 (Deposited from Tohoku Univ.). (Cell Line Ontology, CLO_0051452)
Set type: cell line
Association: gene-cell line associations by differential expression of gene across cell lines
Measurement: gene expression by microarray

High expression (476):
TEX11, MYOC, LOC100132735, VAX2, HOXC12, CCNJL, PPP1R21, HOXC13, TTLL6, MAGIX, DMP1, RGS8, CCDC106, ERO1B, FGF14-IT1, SMAD3, NPL, TCF7L1, SLC25A30, AGPS, CNNM2, AFG2A, NAA20, LGALS8, CLDN11,
SCP2, CATSPER3, PRDX3, CEP85L, MAP2K6, NDUFS2, PIGC, COQ10A, GPR158, LOC284648, HOXC10, RGS16, TLE3, EDARADD, APC, ME3, CPT2, ELOVL3, HOXC4, TMEM35A, SIX2, APOOL, AHCYL1, LOC100507403, ZKSCAN3,
ACTR1A, MARCHF5, IBSP, RGS11, SAMD8, ARMH3, C5orf24, KISS1R, NAA11, PMPCA, PARD6G, HOXC6, ASPNAT, FRMD3, COX15, ALDH7A1, TRERF1, FXR2, KIT, ARHGEF3, C8G, MCHR1, FBXO11, FTO, TOM1L2,
MTMR2, PLCD4, FRAT2, SAXO6, SRGAP1, MRPS22, SLC68A1, PLCE1, DMRT3, TRUB1, GATB, CALCOCO2, GABRD, SYPL2, USF1, LARS2, TFCP2L1, NUDT9, SUOX, BMPR1A, APOO, BCAS3, RIN2, AP3M1, DECR2,
ENO3, CCNJ, PITX1, ABCA5, SLC45A1, TMEM185A, ADAM2, ARHGAP21, LOC647323, TMPRSS2, DNM3, TJP1, AIFM1, IDE, MINDY1, CCNG2, TIMM22, EGR4, CUEDC2, DDT, WDR11, TBX2, HADHA, ZFYVE26, PPP2R2D,
ABHD1, MAPK12, FGFR2, GAD1, METTL13, MAMSTR, TBX1, ENKUR, LMO4, BLOC1S2, MTA2, BAHD1, BBOX1, TOMM40L, CYB5B, PDCD11, F2RL2, SUPV3L1, GBF1, YTHDF2, HLTF, TMEM88, ACAD10, AMBRA1, FRAT1,
TCF7L2, EPB41L2, SLC25A17, CLASP2, BCORL1, HOXC5, FIBIN, ATP6V0A1, ECHS1, PCDHB3, RNF145, SYCE3, SLC7A10, GPRIN3, LOC100505920, ESRRB, TENT4B, UROS, ARHGAP42, ATG10, IFT70B, NDUFB8, GPATCH3, ACADSB, LINC00261,
HADHB, ZFHX2, HOXC9, PDK3, ASF1A, SLC17A7, PITRM1, DBP, FAM53A, SLC30A3, PDE4B, VPS35L, UBR2, TAOK2, CHM, ZNF32, POLR3A, ETFDH, UBA1, MAT1A, SLC60A2, SLC34A2, ZNF668, LIN28A, AMD1,
IRX5, FBXO6, KAT6B, TIMM17A, SDSL, CITED2, SPHK2, MALRD1, EPOP, UBE2Q1, ZFR2, FOXA2, KANK1, FGF11, ARX, BCAT2, ZNF35, HDAC8, FAM225A, SERTAD2, PAFAH2, KLHL13, SAGE1, SLC9B1, TOR1AIP2,
ENTREP3, PRL, LINC00314, FAM241B, ACO2, SMARCD3, FOXC1, PEX14, HIGD1A, THAP3, CA11, GSTA4, FLAD1, CDS2, CPT1C, PYGO2, VASH1, NUDT13, SERTAD3, PLCXD1, LINC00324, ETFBKMT, WDFY2, ATP5F1A, TRAF3IP2,
SDHC, BTRC, NSF, PBX2, NME4, HIF1AN, SMAD6, CDC123, KCNRG, ATPAF2, DEDD, PCCB, CHCHD1, IDO2, MRPL28, SCNN1B, MYO3B, HYKK, SLC7A14, FAM13A, HOTAIR, TUBB4A, KCNJ4, PRRC2B, SALL4,
PLPP7, KCNN1, ABCA9, MICU1, HPS6, ARL8A, HIVEP3, BCAS1, LRRC27, IBA57, BPHL, PEX19, NDE1, ZNF467, ATP5F1B, BCL9, PDS5A, ZSWIM8, TK2, AGO4, KLHL27, NCLN, MAGEC2, CBX6, AOPEP,
BBS12, ST6GALNAC6, TBCE, NDUFA6, LRFN5, ATP5F1D, NAP1L2, KPTN, LOC100505727, ZSWIM7, ZYG11A, TARBP1, PGAP6, HSD17B11, SNPH, RFXANK, CYB5D1, BRINP3, PHYH, MAP3K12, AK1, TTC39C, MICB, NPRL3, HOXB-AS3,
GHITM, DBNDD1, ATP5F1C, PHF23, ARHGDIG, ALDH8A1, HECA, GAS2L1, LOC100505942, RPP38, BDH2, HSD17B10, GYG1, ATP6V0C, FBXO28, SUFU, GCNT2, CLEC4F, KBTBD7, CIAPIN1, CFAP47, ZYG11B, PTH2, CCT3, HAUS6,
PI4K2A, THNSL1, CALCRL, TRIB2, HCN2, CIB2, CDK19, HEXIM2, FZD8, DHX30, MAML2, FOCAD, DNAJC11, SLC35A4, RAB11A, ALDH9A1, SOX9, NRG2, UQCC1, DLX6, LRFN3, IMMT, ELAC2, ASCC1, PCBP4,
PCDHB8, XPNPEP1, PCDHB13, LOC100507564, TAF11, F2RL1, LETM1, POLR1A, MISO1, HES1, DNM3OS, ADGRL1, SEC22C, VARS2, WDR75, SLC16A10, SMNDC1, DNAJC8, KCNIP2, DOCK3, MED24, BPNT1, TPTE2P6, SNCB, WNT2B,
PRMT9, PCDHB16, NFU1, HOXA11, CASC15, B3GALNT2, PRRT1, MRAS, ACRBP, PRUNE1, FAHD1, TLE6, BCL2L12, FXYD1, SLC25A11, DDX28, REEP2, DLX5, HOXA13, CRADD, HES7, LIN52, KBTBD6, FBXO44, ZNF174,
SCNN1G, NT5C3B, ABHD12, C4orf33, DDX53, L3MBTL3, PSTK, SLC35E3, NQO2, RCOR2, CA14, CSMD1, AGO1, PUDP, GLOD4, ATXN7L2, TM7SF2, HMGN5, ECD, GFM2, ATP6V0D1, LDHD, CERS2, DUSP13B, LOC100506713,
UFC1, MRPL35, CDC42SE1, RMC1, SSX5, KIFBP, BATF3, SLC24A4, ARHGAP17, IRX3, ATG4B, DECR1, NAIF1, ADGRE5, THTPA, MRFAP1, SLC47A1, HOXB13, IRF2BPL, SLC30A5, TXNL4A, GDPD1, SEC23IP, ERICH6, AIFM2,
ADH5

Low expression (305):
APPL1, CHST1, FSCB, KRTAP4-5, KLLN, GML, KDM5A, MYO15A, PDS5B, JMJD1C, LOC645321, LEKR1, USP9Y, SVIL, CIRSR, SLCO1C1, SKIC3, WNT9B, RIF1, RS1, VSNL1, KNG1, ITGA8, A1CF, GPX2,
COL10A1, SPATA42, IRF5, WFDC3, ANKRD12, KTN1, CMKLR1, VGLL1, ARHGAP20, NIPBL, FOXP1, ABITRAM, TMEM130, EIF5B, ERGIC2, TRIM61, PZP, CCER1, IL37, LOC100506606, VENTX, ZCWPW1, IFT57, EPM2AIP1, LINC00488,
SLA2, ADH6, MAN2A1, FICD, TRPC3, CPNE5, DUSP21, GPR62, ACCS, MAP3K13, CPA3, IL17C, SHISAL2A, MGC27382, UNC13D, BOD1L1, STAC2, CCL22, C3orf70, ENC1, ADCY5, S100B, GP6, SLC1A2, FLJ39080,
TMEM119, FAM47C, LOC388692, CCDC181, IPO7, SERPINB3, HTR3B, LOC100129935, LOC100506207, ANKRD2, NLRC4, PLA2G4F, CHRND, MLH1, ZNF544, ZNF148, HEXA, TXNDC2, CPEB2, STON2, ETS2, ESF1, OR10C1, PIEZO2, SUSD4,
CCDC70, MYLIP, RAX2, SERPINB11, ANKRD26P3, A2M, SMC5, MAB21L3, CHD1, CEP152, RICTOR, WWC3, SPNS3, BRWD1-AS1, CR1L, CD47, ADARB2, LOC100130264, LOC643201, GPR173, IGF1R, NCOR2, RNASE2CP, DNM1P46, LRMDA,
CWC22, IL4I1, SULT1A2, GCC2, TMEM176B, FIBCD1, HS6ST3, KIF25-AS1, CEBPZ, HS3ST5, MS4A6A, CELA2B, SDR9C7, SLC23A3, PNMA8B, FAM107B, NPM2, SERPINA4, ZNF503-AS2, HIVEP2, MDN1, LOC100505609, ACE, CRIP3, ZNF747,
PLCL1, TREM1, TRIM55, SLC51B, ZNF292, SHOC1, RBPJL, APLNR, C6orf15, MIA2, ORM1, ANKH, ATP6V1C2, STUM, STK26, SYNPO2, AKAP9, ZPBP, MRGPRG-AS1, NPHP3-AS1, RORA, CASP5, IRX2, CBR3-AS1, IL2RG,
MARVELD1, RTP3, RBMS1, SHISAL1, CIMIP6, ZNF469, TRBV7-3, KRT5, CD36, LIPC, OSBPL10, CILP, ANKRD65, GRHL2, OR51M1, SPATA1, DNAJC2, MIS18BP1, SLCO6A1, SUSD1, HSD3B1, TMEM156, NTN5, ESCO1, CD55,
ZNF800, RPRML, P2RY14, MGST2, SPINK13, CRYBB1, PILRA, DLGAP2, KRT85, SH2D4A, RB1CC1, LTBR, APBB1IP, BLK, EFNA5, HIVEP1, TRIM17, SMC6, NTRK2, RBM27, MPO, DUSP6, GK2, CCDC57, RGS4,
LOXL4, APOH, PPP3CA, GP1BA, LINC00588, RASSF9, MIAT, THOC2, C20orf203, PMAIP1, LIFR-AS1, FLJ31104, CD244, TRIM56, ANK1, FER1L6-AS1, LINC00485, LARP7, CLRN3, TJP2, HTR4, CD79A, FLJ25758, GRIN3A, ATRX,
MAJIN, RUNX1, PHF3, ENAM, CEP290, OR3A3, MALAT1, CABP4, PERM1, SIRPD, ZNF704, LOC100129104, CALHM1, IKZF3, LINC00326, TPR, DST, SH3PXD2A, CANT1, SMARCA2, NOS1, OSBPL8, PMP2, AGRP, CCDC169,
DERL3, TAS2R38, VNN1, CLVS1, DISC1, UBB, GIMAP1, MARCKS, CACNA2D4, TRAJ28, MICAL2, FXYD3, BEND7, RHOBTB3, NDST4, PLIN1, PIBF1, RGMA, LOC401324, SREK1, APOA1, OMG, GALNT5, PPP3CA-DT, FBXW9,
ADRB3, ZNF638, TMEM40, KCNS2, KHDC1
